Organism: Arabidopsis thaliana
Source: Gene Ontology annotations
Aspect: biological process
Evidence codes: IEA electronic annotation; IGI genetic interaction; IMP mutant phenotype

Genes annotated directly (5):
- AT5G65274 (ARP2/3 complex 16 kDa subunit (p16-Arc)): involved in, IEA
- CRK: involved in, IEA
- PIR121 (transcription activator): involved in, IEA
- RIC4 (ROP-interactive CRIB motif-containing protein 4): acts upstream of or within, IMP PMID:15824136
- ROP1 (RHO-related protein from plants 1): acts upstream of or within, IGI with RIC3 PMID:15824136

Further genes annotated to more specific terms (10):
VLN5, AFH1, AT2G43800, VAB2, VAB1, VAB3, CPA, FH19, VLN4, CPB

GO term: regulation of actin filament polymerization
Any process that modulates the frequency, rate or extent of the assembly of actin filaments by the addition of actin monomers to a filament.
Identifier: GO:0030833
Synonyms: regulation of actin polymerization
Parent terms: is a regulation of actin polymerization or depolymerization; is a regulation of protein polymerization
Regulates: regulates actin filament polymerization
Child terms with annotated genes: negative regulation of actin filament polymerization (10)
